# ENDOU

Organism: Homo sapiens
Source: miEAA, NPInter mature

microRNAs (27):
- hsa-miR-877-3p
- hsa-miR-1208
- hsa-miR-192-3p
- hsa-miR-23a-3p
- hsa-miR-522-3p
- hsa-miR-4326
- hsa-miR-23b-3p
- hsa-miR-505-3p
- hsa-miR-526a-5p
- hsa-miR-3127-5p
- hsa-miR-520c-3p
- hsa-miR-519a-3p
- hsa-miR-943
- hsa-miR-518f-3p
- hsa-miR-523-3p
- hsa-miR-510-5p
- hsa-miR-518d-3p
- hsa-miR-519b-3p
- hsa-miR-299-3p
- hsa-miR-942-5p
- hsa-miR-298
- hsa-miR-4317
- hsa-miR-452-3p
- hsa-miR-519c-3p
- hsa-miR-3136-5p
- hsa-miR-518e-3p
- hsa-miR-1185-5p
